Transcription factor: AHDC1 (AT-hook DNA binding motif containing 1)
Species: Homo sapiens
Database: ChEA3 tissue library, hematopoietic
Content: genes co-expressed with the factor in samples of this tissue

Co-expressed genes (300):
TCF3, AEBP1, PAX5, BACH2, TTC7A, RCSD1, NIBAN3, HIP1R, MYO18A, ATP2A3, SYVN1, PITPNM2, TNK2, SBF1, TCL1A, SPPL2B, BCL7A, MAPKBP1, KREMEN2, INTS1, LOC440461, AC131097.4, IGHM, CD22, UHRF1,
BCR, CD72, DTX1, FAM53B, BAHCC1, AC104650.1, PRKCG, NTN3, ASH2LP1, PIK3C2B, CIITA, IGHVII-78-1, GPSM1, CD19, TLE5, PIK3CD, RAG1, DGKD, ZMIZ1, RASGRP2, LEF1, TRABD, CDC42BPG, NOP53, CARMIL2,
FSCN2, RASAL1, MLXIP, NUMA1, LRRC14B, CIC, PFKL, FOXO6, TP53I13, MPRIP, SEPTIN9, SYNE3, CD79A, IGKV2OR2-10, ICOSLG, GRAMD4, ERGIC1, FBRSL1, MME, ABCA7, PLXNB1, PBXIP1, MAPK8IP3, NEIL1, IQSEC3P1,
TRAJ7, TRAJ14, UTS2R, TRAJ24, ARHGEF18, PPP2R3B, CALML6, KLHL14, KMT2D, SPTBN1, PRR12, CICP22, RP11-12J10.3, IGLJ6, POU2AF1, PROB1, TBC1D10C, DOT1L, ARHGAP33, CH507-9B2.2, ZHX2, MSI2, LCN8, HCFC1, SH3TC1,
CTC-281F24.5, PPP1R18, LAMA5, SPIB, SRRM2, GRAPL, SMARCA4, CLIP2, SEMA6C, LARGE2, HNRNPA0, GRK2, LRFN2, REPIN1, FPGS, N4BP3, CRAMP1, ZNF316, IKZF1, PRRC2B, AMN, JUND, FADS3, FCRL1, CXXC5,
RUBCNL, SELENOO, CTC-436K13.4, CARD11, AFF3, PLEKHA2, MTA1, CICP14, TRAJ1, ZBTB18, JUP, TTYH3, CCDC187, DBH, CDH24, RABEP2, MTMR1, MLLT6, NFATC4, MIB2, CDC25B, TEP1, IGHJ3P, MLN, ACSS1,
CCDC188, DBN1, ENTPD8, RNF224, ZDHHC8, MAFK, SH2B1, LINGO3, ZNF608, GRID2IP, SIT1, CLSTN1, PRRC2A, CSNK1G2, IQCN, TRAJ51, TRAJ3, IGHJ1P, SF1, SIPA1, H1-9P, KLC2, FCHO1, MYO15B, DOK3,
SKOR1, TAPT1, IGHD2-2, TRAJ2, RIPOR1, SUN2, SCAF1, IGKV3-25, BTG2, RP11-216L13.16, SLC35E2B, LENG8, TRAJ21, RAPGEF1, PCNX3, MEF2D, ARGLU1, KMT2B, GNG7, ADARB1, GRAP, CEP131, CFAP73, CD81, KB-1572G7.5,
KDM5C, PARP10, TRAJ29, PLEKHG2, RERE, LRCH4, AKT2, ANAPC2, TRAJ39, MAFA, BRF1, USF2, DDX17, RP4-816N1.8, MARK2P14, TLR9, CXCR4, RP11-434C1.4, CSNK1E, ATP8B2, CYFIP2, AUTS2, MEGF6, DIPK1B, SLC34A3,
FBXL19, NEU2, ANKRD11, LCN6, RNF44, HNRNPL, VPREB1, TRAJ5, VPREB3, PRKD2, SIN3B, SNRNP70, TRAJ26, SLC12A7, DPEP1, TRAJ13, RP11-958N24.1, TRAJ18, ILF3, GIGYF1, SMARCD1, FUS, WASF1, TAOK2, RAI1,
MYH9, MELTF, TRAJ4, AC092384.1, DDX54, RP11-40A7.2, CHD3, SYNGAP1, DDR1, GPR152, NEURL4, GRIFIN, AC072052.7, TRAF4, AKAP17A, SF3A2, H1-10, ZNF296, RP11-435I3.1, CYTH3, TRAJ52, RHPN1, NCOR2, SRCAP, ACIN1,
MDGA1, PNPLA7, IKZF2, IKZF3, CDK9, MAZ, TELO2, SLC25A47P1, CECR2, MBD3, WASF2, EHMT1, IQSEC1, ZNF775, TUBGCP6, ZC3H7B, S1PR4, CBX4, IGLJ1, MKNK2, CHMP1AP1, SLC7A3, LCN10, APBB1IP, ADAM23
